GOBP_POSITIVE_REGULATION_OF_ENDOPLASMIC_RETICULUM_UNFOLDED_PROTEIN_RESPONSE
Mus musculus, MSigDB 2026.2.Mm, GO biological process

positive regulation of endoplasmic reticulum unfolded protein response

Exact source: GO:1900103

Members (8):
- Agr2 (anterior gradient 2)
- Atf6 (activating transcription factor 6)
- Bok (BCL2-related ovarian killer)
- Ern1 (endoplasmic reticulum to nucleus signalling 1)
- Pik3r1 (phosphoinositide-3-kinase regulatory subunit 1)
- Ptpn2 (protein tyrosine phosphatase, non-receptor type 2)
- Shisa5 (shisa family member 5)
- Tmem33 (transmembrane protein 33)
